# Achromatopsia 3

Organism: Homo sapiens
Source: DisGeNET, all sources
Class: Disease or Syndrome

Score 0.3 or more (2):
- CNGB3 (cyclic nucleotide gated channel subunit beta 3)
- COL11A1 (collagen type XI alpha 1 chain)

Score below 0.1, mostly text-mined (4):
- CACNA1F (calcium voltage-gated channel subunit alpha1 F)
- CNGA3 (cyclic nucleotide gated channel subunit alpha 3)
- CRB1 (crumbs cell polarity complex component 1)
- NYX (nyctalopin)

UMLS: C1849792
